Organism: Homo sapiens
Source: GTRD 20.06 (part 3 of 5)
Method: at least one ChIP-seq meta-cluster of the factor in the promoter, -1000 to +100 bp from the transcription start site

Bound genes, continued:
BX255925.1, HDAC11, RORA-AS1, ENSG00000216775, HSPBP1, NFE2L2, HIST2H2AA3, SLC39A5, SSR4P1, MIR378D2HG, PEX26, GALNT4, GPR137, KLHDC10, ENSG00000256407, ENSG00000279114, ENSG00000272647, BST1, ZBED11, AL450344.3, GSDMD, ZNF524, MIR141, HSPA2, AC048341.2,
ENSG00000263884, CLASP1, PSMD14-DT, ADAM11, AL031733.2, MYL11, ENSG00000237352, MT-TG, BAZ2B-AS1, LOC101928008, CCNT1, TMEM132E-DT, APTR, DEPDC7, DARS1-AS1, ZNF384, NBEA, SLC9A7P1, ORMDL3, RECQL4, C8orf58, PIGW, ENSG00000269961, MND1, PDK3,
RIMKLA, WDR26, ENSG00000277922, ENSG00000252139, ATP9B, ATP13A4, ENSG00000254271, REEP5, LST1, COPS8-DT, ENSG00000266441, ENSG00000236269, SPCS3-AS1, ENSG00000261220, AL138831.1, PSMG1, LDLR, IRF3, SMG7, ALAS1, AC008750.5, FCMR, LRWD1, RASGRP2, AC011484.1,
TANGO6, ILF2, CLEC2L, FEZF1, CCDC28A, TRMT1, CDC34, ENSG00000267059, AC068205.1, ENSG00000272282, BRD3OS, ZNF181, MKLN1, UBAC1, SCAT1, KRT18, ENSG00000267299, MAP3K3, LACTB, CYB5B, SMIM26, GSDMB, NAP1L4, RGS16, TLR1,
SAFB2, MRPL49, CHMP4A, FRG1FP, SAC3D1, RAP1A, BICD1, ENSG00000278953, ENG, TADA2B, LOC101926907, GCC1, PRC1, KARS1, GUCY1A1, IKZF2, POLE, LOC105372435, PAIP1, SNORD13, FBXO7, NPRL2, FAM220A, OCEL1, ZNF317,
ENSG00000271741, STAR, LINC01574, TADA3, ARL4A, TPI1P2, MIR3659HG, RIC8A, RNFT1, MARCHF8, INAFM2, MAP1S, LAMB1, MEX3D, ABI3, KBTBD6-DT, FZD9, AL137802.2, MMP28, MST1L, CASKIN2, DENND3, HTRA4, ARHGDIA, TEAD4,
SLC39A11, CWC25, AC016586.1, ADAM15, AL645924.1, PDPR2P, PITX1, TAF10, CDK2, BTF3L4, C1QL4, C10orf95-AS1, ACER3, TPCN2, APEH, SCAF11, KLF2-DT, GLT8D1, NCBP2, PRDM10, CENPA, ENSG00000230185, RMC1, EGR3, ENSG00000272657,
ZMYND19, ENSG00000187172, KLHL11, RWDD2B, ZC3H10, PSMC4, AC100830.2, CDC45, NRP2, SCARNA2, TNIK, RNU6-29P, CCDC110, MARCHF6-DT, EXTL3, ENSG00000272931, ZNF816-ZNF321P, CHMP1A, RNF115, AC034102.3, GMNC, HGSNAT, ENSG00000278922, CABLES1, PPP1R35-AS1,
AL136172.1, IRF2BP2, UBE2T, UEVLD, ENSG00000112541, LINC03015, COMT, DCAF11, RIOK2, BRI3, LINC01089, PELO-AS1, ZMYM1, ZSCAN2, NR5A2, ADORA2A-AS1, CPAP, PRH1, PPP1R1C, ANKRD17, AC107072.1, ENSG00000267173, CMTM6, OSBPL3, THAP1,
DTNBP1, CCDC122, NIPSNAP3B, ETV6, PTPA, RASAL1, SNRPF, ZNF582, TRIM21, PEBP1, GSR, RBM8A, ENSG00000259838, AL139288.1, STRN3, SYPL1, TNFAIP1, TMC7, IGF1R, IL5RA, RPS11, PRPF8, PTS, ASF1A, CDK6-AS1,
PLCL2, THEM4, ENSG00000182000, MGAT4A, SLC35B4, ANKDD1B, ZNF790, SPTBN4, POLM, RETSAT, H1-9P, CAV2-DT, ENSG00000230832, TEX30, H2BC18, ZNF70, DYNLT5, PIP5KL1, RAD54B, ANKRD33B, IDS, UBE2D4, CDC123, EPM2A, MBD1,
ENSG00000249069, ENSG00000269954, PTK2B, PRR12, GPATCH3, ENSG00000258380, PUM2, JPT2, GGN, DAZAP2, Y_RNA, ZNF761, SUCLG1, RNVU1-26, TTF2, FNDC5, FGFR2, BLZF1, ENSG00000231207, VPS13B-DT, ZNF548, SYNPO2, USP45, MATCAP2, PIK3IP1,
PPP1R14C, ENSG00000251209, APBB1, CUEDC2, CRTC2, RFXANK, DIS3, ENSG00000267740, LINC01770, HOMER2, MIR4500HG, AIMP1, FREM3, PIK3CB, CA2, LOC124904917, MIR4754, APOL1, GLS, SIGIRR, ENSG00000260282, NUP43, RNASEH1, RILPL1, RAD23A,
LONRF1, RNVU1-4, POGLUT1, ALCAM, DRC8, LPP, F3, TNF, CETN2, PI16, CHCHD4, CNTN5, KPNA5, BATF3, ZNF319, SPPL2A, ENSG00000277867, PGCKA1, PIM1, CEP126, VEPH1, ANXA11, TSC2, PYGL, HOXA4,
GOLM1, ENSG00000272772, PIP5K1B, SIRT5, SNORD65, KLHL17, AC106028.4, AGO1, BOLA3, AFG3L1P, ENSG00000260774, WDR25, CD109-AS1, NECAB2, ORC2, ZNF496, C2CD2L, PGK1, FABP6, EPAS1, G2E3-AS1, RNF180, UBALD1, TBR1, PPP1R12B,
KCNJ3, LRRC63, ARSJ, FRAT2, CCNB1IP1, ENSG00000258658, ENTPD5, ARL10, OSTM1, IFITM2, TEX38, RPLP2, TRAF3IP3, CGNL1, LCP1, FOXN3-AS1, ENSG00000267147, AC243571.2, Z98749.1, PDCD1, ENSG00000251279, ICE2, ENSG00000254670, IFT74-AS1, SNTG1,
TUBG2, ENSG00000265888, MRRF, SETD1B, SIGLEC17P, FOXL2NB, TIGD5, FBXO44, EIF3H, CNTROB, UBE2N, PSMD10, CETN3-AS1, ACO1, HLA-DPA1, ABHD17C, ENSG00000231304, GNPAT, AXL, CRLS1, POLR2C, MOCS1, MAPK11, TATDN2, PPP1R21,
TERF2, MEIS3P2, ENSG00000233730, AGPAT2, SOX6, TMEM97, SLC2A8, ARHGAP12, HESX1, ZNF529-AS1, RPL18, FRAS1, ZNF582-DT, GLDC, METTL3, ETHE1, SCN9A, BBS2, MBL1P, PINX1, IFT56, USP8, CPTP, RPL24, HEXIM2,
PRKAR1A, TMED8, LOC101929536, AOPEP, RGMA, SCAT2, EIF3J-DT, MANSC1, ALG10, ODF2L, TST, PLAG1, ENSG00000227838, CAMK4, DIABLO, RSAD1, SPCS3, AC078929.1, INGX, SUSD3, DIP2B, RNU6-1128P, SLC6A8, ENSG00000224978, TSPAN4,
EBI3, SNAI3-AS1, CDH6, NDUFA2, PABIR2, ENSG00000255139, AP000769.2, GAN, PIP4K2C, SHH, MAOA, RNA5S11, MIR1915, GH1, ENSG00000280040, AKR1A1, IL6, HLA-B, MAP3K4, PNN, SPOCK1, POLR2D, SNX16, ENSG00000116957, FKTN-AS1,
GPRC5C, CD4, AL596094.1, ENSG00000262879, RAB11FIP4, AC027682.6, BCO1, ELL, AP001180.2, DHH-AS1, AC007834.1, SSR3, TIMM17A, AL645608.8, ZNF671, C8orf44, AC106028.2, MAPK8IP3, NEIL1, NT5M, POLR3G, EIF3A, TLE4, ENSG00000226779, TMEM243,
ATP23, UCHL1-DT, AMPD3, CTSB, ENSG00000236591, RPS25, ITGA6, DHX40, KRTAP2-4, CCDC185, FABP5, RIMKLB, ENSG00000226239, NFE2L3, OGFR, NUDT21, CMC2, COQ2, ENSG00000259349, RAET1E-AS1, RALGAPA1, ATG101, CDC42EP1, NR2F2, MIR4733,
NARS2, AL136309.4, CCAR1, NTMT1, ENSG00000227482, TMED9, RN7SL657P, TCHP, MRGBP, FHL2, PHF19, ATG3, AMPD2, PLD6, ZNF33B, HDAC9, MIR4477A, AP000474.1, TUBGCP6, JUN, GPR176-DT, CDC25A, TBCD, SPATA33, STX5,
ALKBH1, LEPR, NEBL, STOM, ENSG00000234713, CRTC1, PLSCR2, SCCPDH, AC006157.1, MANBAL, RNU6-993P, USP1, KCMF1, UBA2, MTND1P15, AC004895.1, MTSS1, LMF2, LRRC7, COL21A1, RFC2, SH2D3A, ENSG00000253720, ZNF35, DCAF13,
CHST13, INCA1, MAF1, DCAF17, MT-TD, NBPF14, AL359182.1, ZBTB7C, REXO4, ENSG00000271711, GRINA, PGLS-DT, RPS15A, ENSG00000273184, MED6, AP4B1, AL358933.1, ERC1, PRDM10-DT, ZNF274, RNA5SP146, IL5, RFC1, IMMP1L, IPO13,
CNBD2, SCFD1, PRRC2A, NUDT15, ANXA2, SLC25A39, GMEB2, SMIM14, NIPAL4, UVSSA, KDM2B, GIT2, MRPL40, ENSG00000258186, FNBP4, MTHFR, CSTF3-DT, FAM133B, ALG13, EIF3E, TMEM181, HSPB9, LOC105372295, AC136475.3, EPHX2,
SEZ6L2, GDF5, SYNC, RPS26P9, LRRK1, OSGEPL1, PYCR3, DPYSL5, BAZ1A-AS1, LINC01116, GPR160, LACC1, ZBTB4, GNG7, TDRKH-AS1, CARHSP1, ENSG00000203321, RAET1K, LSM3, SRD5A3-AS1, ENSG00000225446, PYCR2, SPACA5, DHDDS, INTS7,
CHPF2, SMPDL3B, RMI1, NXPH4, MSANTD4, LTBP3, ENSG00000274269, ENSG00000255951, AL049874.3, NOTCH3, SFT2D1, THTPA, HOXA11-AS, GEN1, PAXBP1-AS1, HACD1, PABPC4, SNX14, RNF123, LSP1, CLSTN2, C2, ZNF264, SIRT6, NIN,
ALOX5AP, IRF2-DT, MIR3190, SNRPD2, ZSWIM1, ARHGEF33, HAND2-AS1, ENSG00000258623, YJU2B, ENSG00000251131, MIDEAS-AS1, HSPA1B, DNAJB4, MOSMO, TMEM160, ARHGEF28, QDPR, TNFRSF10B-AS1, DPH7, FCRLB, FBXL19-AS1, MYOCD, ENSG00000258285, RPS24, RGS19,
SVIL, ENSG00000224093, KAT7, ROCK1, LINC01315, EPS15L1, MATN1-AS1, WDR24, KCNC4-DT, PTCHD1, ENSG00000186854, JUNB, EPSTI1, ENSG00000223509, CYB5R3, BTK, ROBO1, AL691482.3, INO80C, ENSG00000244295, MCOLN1, CFAP298-TCP10L, CRIM1, SNX4, CXXC4,
SERPINH1, BRCC3, NIT2, EPHA6, SIM2, ALDOC, SLC30A4, KSR2, MUC1, LEF1, LINC01671, PLEKHG2, ENSG00000240524, CCNA1, RASSF3, ENSG00000224897, ELK4, SEC61A2, IGHMBP2, LGI3, RHOBTB2, GPR3, ATP8B1-AS1, AC006538.3, RFX5-AS1,
PRR5, ENSG00000251396, INTS5, DEXI, HOXC13-AS, CASTOR3P, VGF, AKT2, ALDH6A1, TTLL11, COMMD2, TSACC, CDC40, CCDC157, KCTD7, XKR8, TBC1D12, CALM3, LRRC59, RFX7, PPP2R5E, SNX3, AC121338.2, ENSG00000270024, C2orf42,
PLEKHA5, FLNC-AS1, XPNPEP3, LY6K, SOCS2-AS1, SETD6, RPS2P46, AC024451.4, RF02164, ENSG00000259910, NAGK, ENSG00000264300, LRRC32, ACADVL, LOC107985020, CATIP-AS1, MADD, SIPA1L3, CHKB-DT, RERG, SFT2D3, PREX1, PARP3, TFAP2C, CENPF,
TSSK3, CA11, MATCAP1, MED9, CIPC, RPAP1, UBL7, LINC01569, ULK1, USP25, CHAF1B, MAPK9, PACS2, CEP78, MIR133A1HG, ENSG00000176700, MRPS24, STK38, ASAH2B, DISP2, TRIM7, CFP, RGS9, EIF3K, KCNK5,
ENSG00000273784, ZXDC, PKN1, ST8SIA1, MYOZ1, COBLL1, AC019257.2, IFT57, STMP1, SANBR, CCNO, VRK2, Z93930.2, PTPRJ, CCNJL, IGFL2-AS1, CHD3, ITGA2B, GUSBP5, ZNF547, B3GALT5-AS1, RPS16, SNORD104, ENSG00000231160, SPIN1,
RAB39A, ARHGAP27, SAT1-DT, CTSZ, CTDNEP1, ENSG00000272967, DCTPP1, CENPH, CKAP4, ENSG00000237118, CD1D, DDI2, TMEM109, CFL1, SLC30A5, CSPG4P13, EXOSC8, MYPOP, ENSG00000225282, USP28, G6PC3, SPRED1, ZNRF2, ZNF888, SLC35F3,
PPHLN1, ENSG00000236617, RASGEF1B, WNT9A, MSANTD2-AS1, AC002456.1, PPP3R1, KRTCAP2, MEF2C-AS1, LOC101927410, ENSG00000249898, CENPL, ANKS1B, HERC3, FLCN, H2BC14, VIRMA, WNT5A, RIN3, ENSG00000255432, NKAPP1, IGLV1-40, ATF5, ZC3H8, WDR89,
GIPR, IGSF11, SOS2, LTA4H, HMGCR, ENSG00000254678, AFF1, CDONP1, CCDC9B, ENSG00000269800, AIFM1, GNB4, LCA5L, JTB-DT, PRMT5, MOB1B, KIN, LRRC57, STX11, SLC27A2, DNAJB1, SMARCD1, CR2, LRCH4, ETNK1-DT,
NAXE, DOLK, BMP1, JOSD1, MBNL1, PHF6, SCAMP5, ZBTB48, SLC38A4-AS1, ENSG00000277142, TARS3, UMAD1, LOC105371430, TMEM198, LNP1, MISFA, WASHC2FP, SIPA1L1, ENSG00000278050, AL354811.1, MRPS17, ENSG00000234350, ENSG00000261575, CABP7-DT, GTF3C6,
MRPS23, MED17, FXN, SNORA24B, SATB1, RPL6P3, HDAC2, TBC1D25, UBE2Z, KLKP1, ENSG00000267737, MEIS1, ENSG00000276805, ENSG00000258887, SMIM7, NSD2, SUGT1P4-STRA6LP-CCDC180, ENSG00000279809, ANKRD36C, GRK6, ZNF383, DEPDC1B, AL513327.1, CD2BP2, BOD1L1,
CPEB3, ZC3H6, SH3BGR, KCNG3, ARFGEF2, KCNK4-CATSPERZ, KHDC1, FURIN, FOXO1, FRMD8, PPP1R12A, FJX1, ENSG00000248334, PPP1R15A, PLAGL2, RBFA, DHX36, TUSC2, HLA-A, ARL6IP6, AC015795.1, MRPL20-AS1, MT1A, ENSG00000256237, AC004771.3,
HAS2, ZFHX3, KLHDC9, BSX, HMGCS1, ITM2B, ARHGAP31, SPAG4, ENSG00000275559, GFER, PTTG1, AL021878.2, SRPRA, SIRAL2, LRP4-AS1, CSTF1, LYPD6, PXN, MIR1289-1, HLA-E, ENSG00000239917, USF2, USP54, LINC00904, ZNF583,
WTIP, LINC01586, HPRT1, CDC50A, AC018926.2, LOC100289230, DPEP1, ZNF148, ENSG00000225264, PFKFB3-AS1, MAD2L1, CHRD, MIR4530, RALGPS1, SELENOT, IKBKE, BAZ1B, WASF1, ZNF143-AS1, AC008280.3, EPHA10, RHOT2, AL357078.1, NXPH2, LINC02981,
MTFP1, ENOX2, CHPF, TMEM53, RPL7A, ZNF408, BCLAF1, NPPB, DSCC1, ENSG00000276784, MTMR9LP, AC027601.3, ANKRA2, TRIM13, ZDHHC23, TPTEP1, PGR, ENSG00000272888, ELMOD2, SYNPO, DAAM2, PXT1, AP004609.3, ARB2A, MIA2-AS1,
IMMT, ENSG00000230084, AL360012.1, ASAP3, EML3, SP140, ENSG00000277013, SLC16A9, ENSG00000221990, TCOF1, RO60, MTHFS, RN7SL1, MGAT1, ZNF233, TOX-DT, TMEM102, TIAM1-AS1, CHDH, SPATS1, SETD2, DALRD3, C1orf35, COQ8A, SVIP,
ZNF322, SYBU, NUP58, POMGNT1, DPP8, KIAA1671, ENO3, KBTBD6, RRAS2, SCMH1-DT, YRDC, STOX2, CNBP, THBS3-AS1, NRSN2-AS1, LINC00028, RPL3L, RPL9P14, RSPH3, AP001267.2, STAP1, DDIT3, NECAP2, N4BP2L1, ENSG00000269037,
CNOT2, TRPS1, IRF5, CNRIP1, RCE1, MTX2, ZNF22, AC005332.1, PIGH, ARFGAP2, ENSG00000229539, ENSG00000260093, CHID1, GPHRA, RSAD2, ZNF550, METTL25B, SERPINB1, EMC10, TRIM46, CINP, CARHSP1-DT, PRSS36, NT5DC2, HLA-Z,
SMG1P1, ENSG00000245694, MCPH1-DT, PRKAB1-AS1, PTPRM, HLCS-AS1, AC009950.1, FAM114A1, SWT1, TMEM9, ZBTB8A, ITGA2, ENSG00000273217, KHDRBS3, SNHG3, ARF5, ENSG00000226659, CNGA1, ARPC1B, CCDC66, RNF166, ENSG00000255073, SLCO4C1, DPM1, ADNP,
RAB14, LIG3, PGM5P2, AL022157.1, HELB, MIR4664, ZNF852, PIEZO2, RTP4, ENSG00000237854, KBTBD3, IFTAP, EZR, CLU, GGACT, CAPN1, TEX22, H2BC7, SOD2, CLPS, UBE2Q2P12, GAB1, ENSG00000249740, IL12B, DPH1,
ZBTB12, ENSG00000228848, MRPL39, TRAPPC3, STAM2, RPS15P6, HCG25, AL731577.2, ZMIZ2, UBC, TEN1-CDK3, THUMPD3, YJU2, ENSG00000270607, CNTLN, PIAS2, ENSG00000235790, RNF152, CRCP, AHNAK2, NKAPD1, ERMAP, AC016027.1, MIR219A1, IRX4,
ENSG00000239332, MIS18BP1, ENSG00000267952, OSBPL10, IFIT5, MPHOSPH9, ENSG00000280194, VDAC1, DMXL1, VAPA, SRFBP1, LMO7-AS1, MIA3, ENSG00000226804, TRIT1, LRRC71, ARHGEF7-AS2, PALS1, ARHGAP44, FTH1, UNC5D, LBR, ENSG00000228404, ENSG00000280414, TCF7L2,
WDR47, AC092143.2, ADPGK-AS1, MSL3P1, SRPK1, PLAAT2, LAD1, MEMO1, HAUS5, POM121L2, CHRM3, ENSG00000139323, ANKRD55-AS1, SNAP23, SCAMP3, TIMM50, MIR345, DUX4L16, KIAA1143, PSTPIP2, URB2, GALR1, HES6, SPINT1, CD46,
EFEMP1, ZEB1-AS1, SVIL-AS1, AC022613.2, FAM86B3P, SOCS3-DT, EXOG, HMX3, BCAS4, MRPS10, MDK, NSDHL, PPP1R9B, CNDP2, SLC2A1, HYCC2, TCTN3, SLC30A6, VPS54, LOC101929566, KIF1B, AGAP1, ENSG00000283411, IFT25, POC1B-GALNT4,
CFAP298, SDCBP2-AS1, PHLDA1-AS1, TVP23C, GEMIN6, TICAM2, MIR4466, PTPRU, ENSG00000254791, SNHG10, LINC02987, PRKCZ-DT, TPBG, AC010336.3, ASIC1, SLC60A1, ENSG00000267360, GTF2F2, NEMP2-DT, STARD5, MATR3, RPL36, MT-TS1, AL139246.5, AC009126.1,
STON2, CELSR1, FAM86DP, DAP3, ENSG00000248275, H3C4, CFAP184, BTN3A3, KCTD2, VILL, ADAMTS18, ENSG00000233509, NYAP1, PRR3, ATP13A1, ARFGAP3, CPSF1, BCL2L1-AS1, YY1AP1, PPP3CB-AS1, DGAT2, RSPO3, AL034374.1, PARD6A, HSPG2,
NEURL1, ENSG00000276116, SNORA3A, ENSG00000228327, ABCC11, NSL1, ARHGAP20, FBRS, CFLAR-AS1, VIL1, TBC1D8-AS1, VWA5B2, AC099684.3, KCNH1, MT-TS2, SRRM5, DMAC1, ENSG00000064489, NVL, OSBPL9, ACTN1-DT, USP12, TTC9, MOB3A, MT-CO2,
SERPINE2, KREMEN1, ENSG00000229068, PLA2G15, S100A11, UPP1, LRBA, NOL4, IGFBP2, ENSG00000236278, ANKRD63, RN7SKP9, ENSG00000259843, TFIP11, ZNF23, SLC7A7, RPN2, GPCPD1, ENSG00000238045, TMEM44, CBFA2T3, ENSG00000181222, NDUFAF1, ERO1A, ENSG00000259404,
MARVELD2, PRNP, OSCAR, ESCO2, TRIM4, CDKN2B-AS1, ZNF780A, HLA-DOA, ENSG00000232874, ENSG00000244300, CXCL2, SOX13, CABCOCO1, GCGR, ZSWIM3, RPL7, ZNF771, RLF, SYT9-AS1, AC009812.1, TLCD3A, PTPN22, ATP8A2, WDSUB1, CSNK1D,
IL17D, SUGT1-DT, ENSG00000279660, FOXP4-AS1, EFHB, AC004803.1, MLX, LOC101926948, LMBRD1, MAP2K4, ENSG00000232065, URI1, RAB22A, ZBTB16, MIR210, RNU6ATAC, ST8SIA2, ROR1, TSHZ1, NDEL1, AC026803.2, CCDC47, SPTB, LMNB1, IWS1,
AC011445.1, MSH5-SAPCD1, VARS2, PLEKHH3, ENSG00000159239, KRCC1, IQCN, ATOX1, AC024575.1, PAPOLG, RNU2-2, VPS16, SNORA7A, NOL8, PIGL, ENSG00000256632, HSD17B6, GATA5, PRKAB1, ADAMTS14, ENSG00000234232, MPST, SMARCE1, MARK3, ZKSCAN7,
HELZ, ECI1, MPRIP, SNF8, STOML1, PEX16, TLE1-DT, CC2D1B, RN7SL774P, ARPC5L, IL1RAP, PDK2, SNORA21, PTPRE, CCAR2, GMEB1, AC112236.2, SMAD6, MCAM, SLC25A12, ZSCAN16, GNB2, HIPK2, AC026471.5, MYO9A,
NBPF3, KATNAL1, TRIM41, RNVU1-28, ENSG00000276185, ZBTB3, ENSG00000280303, PDXDC2P, IVNS1ABP, GRPEL1, ENSG00000223847, MINCR, ANK2, ENSG00000279198, POR, RND2, STUB1, GPC4, GJA3, FOXC2, MRPL50, RCAN2-DT, AL020996.1, XXYLT1, FHIP2B,
ZNF286B, RHEBL1, ENO4, METTL23, ALG2, MZT2A, TTC9C, SH2B2, F2R, ABCA3, ENSG00000231770, SRP14, CEP104, NFYC, PIK3R1, H2AZ1, ENSG00000260927, CLUH, NSMAF, ENSG00000277782, KCNQ1, ZNF697, AC009097.4, SLC25A44, FO704657.1,
FMNL3, GSE1, FHAD1, METTL25, PPM1F, MEF2A, MZF1, FUZ, TTYH3, AC009570.1, JARID2-AS1, WDR33, THUMPD1, CRYZ, MVK, ENSG00000226419, PCF11, ALG3, TAF4, TRIML2, PRR18, C3orf80, LPL, RNU5B-1, SLC27A6,
ZNF706, ZFYVE28, NAA80, BMP6, WNT3, ENSG00000254333, LNCTAM34A, ASB4, TRDMT1, MRPL57, SLC35A4, ENSG00000279584, ENSG00000257379, PEX10, NCMAP, PDCD2, TJP3, CREBBP, MIEN1, DBN1, ENSG00000226803, MCM10, LIMCH1, SEC24B, LCP2,
NDST2, ANXA5, PRPF38B, ZFX-AS1, AZI2, NCSTN, CDH24, FAM229A, ZNF467, C4orf46, MAP4K5, RHNO1, MPND, MIR4522, KARS1P2, CTNNA1, MIR584, RANBP6, AL136982.7, AL512604.3, ZNF767P, CARS1, WRN, ADAMTS9, ENSG00000272853,
KANK3, ENSG00000227398, CAPZB, MYO19, SMG5, ENSG00000273015, CBY1, CA7, ENSG00000197943, SLC44A3-AS1, HSPB8-AS1, LRRFIP1, ENSG00000232098, MMADHC, RCL1, NFRKB, RBM25, ENSG00000238290, ENSG00000232912, PPIL3, LINC01703, TFB2M, ATXN2-AS, IFT81, CTBP2,
VLDLR, PIK3CA-DT, BRD8, POU4F1, TULP1, TRIM52, PABPC5-AS1, MIS18A, FADS3, SLC52A2, UBXN6, TCTA, PHKA1, MRPL27, DHX9, ENSG00000213362, CSRP1-AS1, ENSG00000256950, ENSG00000259474, SGSH, ACTN3, PATZ1, DIRAS1, FBXL18, XRCC4,
NET1, LINC00336, AP4E1, C1orf21, ANKRD36B, PRR16, ENSG00000237517, CCDC169, PLCD3, NBPF11, CDH20, PTPN12, LOC107985532, ZBED6, TGIF2-RAB5IF, PAK1IP1, PLAAT3, KIF12, AL355803.1, ISOC1, CASP9, SLC9A7, ENSG00000255145, PTPN13, MAX,
CCNJ, MKNK2, FBXO2, PTGES2-DT, SLC36A4, TNPO3, SRSF10, ENSG00000261431, CRYBG1, KCNH2, ENSG00000256861, AGPAT3, PRKAA1, FAM81A, CCDC62, PCMTD2, ENSG00000231711, TFG, GCDH, CPQ, AGA, LASP1, MEIOC, AC010997.2, MAHAC,
PPAT, RPL17-C18orf32, CENPX, CCDC78, SEC13, BIN2, WT1-AS, AC113189.1, WBP2, ERICH6-AS1, YTHDF2, HMGB3, ENSG00000280734, FOLH1, SAP30, SRGAP2, AP000547.3, SIRT3, CWF19L1, AL162311.3, ENSG00000234509, RGMB-AS1, GLT8D2, ORAI1, B3GNT6,
HPCAL1, AFG2A, RPS7, DENND1A, CASP2, IRAG2, THAP8, COG3, PIERCE1, MIR6853, GPR27, LINC01535, SLC39A1, MMP14, LINC02642, UBR7, COMMD3, AL442128.2, FBXO3, LOC101927993, SLC36A3, PRICKLE1, CLPTM1L, RTCA, ENSG00000235910,
QNG1, AC006504.7, CLMN, ECPAS, ATP5ME, PGM5, TENT4B, PXMP4, GPR158, ENSG00000267140, HTR7, RASD1, GLYCTK, RBM39, SPECC1, CAMKK2, SERP1, COG1, DCAF12, ENSG00000270605, CAMTA1, AC100793.2, HMGXB3, SNU13, PITX3,
MYO5B, BRF2, AF230666.1, HROB, KDM1A, WIF1, ENSG00000225864, SDHB, ENSG00000258777, POLG, ZNF516-AS1, JMJD1C, AHSA2P, ENSG00000239881, AL162386.2, ASXL2, BIRC2, KCNIP2, SLC35G1, KIF27, PSMC2, LINC02572, ENSG00000276771, MIGA2, SLC10A3,
FMR1-AS1, USP22, ABCD4, MIR193BHG, ENSG00000260735, SYMPK, ENSG00000250519, SNORD102, LINC03011, SUZ12, CIBAR1, GATC, ENSG00000230555, LOC124904544, ACTB, SARM1, MAGI3, CLDN1, LINC01280, CAMKMT, PDLIM7, TMEM231, ENSG00000253552, AL137856.1, IK,
SYT2, ZNF24, CLASP2, ZDHHC6, COX5B, FLJ46284, TBCCD1, SNCB, PRR5-ARHGAP8, MIR4787, SND1, METTL5, AL359764.1, EXTL2, LOC100505942, KTN1-AS1, ENSG00000243993, SLC4A10, SOCS4, ATG16L2, ENSG00000224418, DGAT2-DT, SMIM13, ENSG00000270982, NTAN1,
PAH, AHDC1, AC004080.2, TELO2, HSBP1, RPL41, LRRC58, EEF1B2, SNX27, ENSG00000279602, PYM1, ARNT, DNAJC7, SLC24A1, ZNF335, RHBG, AL138831.2, ATG4A, SLC7A2, TMEM64, BAHCC1, LINC00607, SENP6, JADE1, NCOA5,
INHA, PARGP1, EIF3D, FIBCD1, COLCA1, LOC401442, DBF4, TTLL1, TUG1, HMGXB4, RHCE, CKB, NDOR1, NEPRO-AS1, ADD2, PTOV1, ACSL6, RAB40B, FAM161B, DTX3L, DIMT1P1, TMBIM4, PSMD11, YTHDC2, PTPRA,
RNF135, CUL4B, AL360182.2, NPEPPSP1, DCBLD2, FLT3LG, MYL9, WHAMMP4, L3MBTL3, ENSG00000267191, SNORD58B, RNPEPL1, HAGLR, N4BP2, HDAC4-AS1, PMS2P7, ENSG00000280221, RPL27, TNFSF12, SEPTIN8, ENSG00000159712, SCRN3, CDKN1C, PIK3CD-AS2, TCF4,
MARK4, WDR27, ATF6B, SNRPA, GNAQ, MAP4K1, SOBP, NR1H3, ENSG00000253553, MRPS26, FAM110C, FHIP2A, COCH, CD83, PLK2, CLEC2D, COPS5, PDE4D, AL157932.1, HIVEP1, RHOG, GDF11, ENSG00000280116, CLN3, TMEM120B,
DPH5, AGTPBP1, AL354836.1, BKGD, ITPR3, IBTK, TRAM2, PEX14, SPIRE2, SH2D7, AC097639.1, UBR5, FBRSL1, ENSG00000257477, MED25, ANKAR, ENSG00000230313, KLHL8, PPIL4, ENSG00000258072, LRRC49, DLX2, ZNF528-AS1, SESN3, STIM1-AS1,
ZDHHC8, BCL9, USP16, AP000786.1, STRIP2, PCM1, ZNF579, CDHR3, NFIL3, AC098934.4, ENSG00000263146, STYXL1, ENSG00000273084, SDCBP, IDNK, DNAJA2, FOXRED2, GON7, TMEM182, DGKQ, AC105020.6, MARCHF9, DNAH10, ITPK1, INO80E,
KIF13A, ENSG00000235237, PNPLA3, ITGAM, ENSG00000266604, SNORD43, LRRN1, PDCD5, RELT, NALCN, MARK1, SETBP1, ACAP3, PSMD4, CARNMT1, POLR3C, KCNA1, HNRNPD, TLX3, USP2, SNX7, ENSG00000258082, MAP2K1, SLC25A13, ENSG00000277599,
AC110769.2, FUT9, H4C6, GOLGA8M, C11orf24, CAPRIN2, MYO1C, AC025048.1, SLC2A11, SH3TC1, SNX9, RAP1GDS1, DPY19L1, FAM21EP, ENSG00000251015, SNX22, PDZD8, CSNK2B, IMPDH1, DLL4, ENSG00000266891, LOC102723324, RAI14, CCND2, RBM26-AS1,
PAOX, KRT19, MIR7155, CCDC126, FCRL6, MAGI2, PSPC1, EFNA5, MIR4634, PPP4C, ENSG00000279164, PTDSS1, SNAP25-AS1, DIP2A-IT1, UNC5C, JMJD4, ZNF792, ENSG00000279753, MLF2, ENSG00000227959, TNNT1, SRP72, SNUPN, ABCB8, GUSB,
ZAR1L, YTHDF1, ZBTB7B, GRAMD1A, EFNA3, CYREN, LOC102724087, VPS37B, ADGRA2, POLR1HASP, LUC7L3, PIGO, ACOT8, TNFRSF12A, LINC00665, PNKP, ENSG00000233008, MIR3678, BSN-DT, ENSG00000257341, DGLUCY, TRABD-AS1, ENSG00000272562, AC087164.1, NOTUM,
ST3GAL5, PRKCI, GORASP1, NRP1, CCNE2, MME, LINC01623, ENSG00000238287, FRMD6, ABCG4, MRPS14, BLVRB, TAF6L, PHYKPL, BTBD7, AP2M1, KIAA2013, WNT4, SLIT2, CPSF3, LEMD3, NINJ1, ETFA, MBTPS1, ZNF195,
ACAD11, SCARNA16, FBXO41, PARP6, DDX51, LOC124908064, SUCLG2-DT, PLEKHO1, ADD3, CNOT6L, SPATA18, STRADB, CD300LF, DTWD2, TMED4, SNORD17, ERLEC1, CDC14B, SLC30A9, PTP4A3, GPR180, ENSG00000251445, BANP, SHISA8, IFT172,
ENSG00000246596, FKBP5, SCGB2B2, CCDC88C-DT, APOC1, ZNF714, ENSG00000223745, IGFBP7-AS1, RBCK1, ENSG00000271192, PPARG, EFTUD2, SIRT7, NDUFB9, TOLLIP-DT, ZNF160, CTBP1, SLC25A19, IFT140, RPL30, ANG, SLC9A5, BIN3, PRELID3A, LINC00881,
GNAS, NPM2, RPL13, METTL26, XRCC6, PITPNM1, GAL3ST4, FASTKD4, MIR4471, AC005520.5, LINC02980, VPS13C, THBS3, DNAJC30, NAF1, SGO2, AHCY, ATP5F1A, ZNF365, ELK1, UBAC2, NR6A1, ENSG00000219682, UAP1, HARS2,
CLIC1, AP3M1, AL353803.4, AL121761.1, CCDC7, COQ7-DT, CASC2, PCGF1, ENSG00000258790, SPATA6, MSRA, MRPL34, ENSG00000250692, WDR37, HOXA-AS3, ENSG00000272269, ENSG00000283143, SGSM2, GAPDH, CFAP410, UHMK1, ACOT9, TMEM91, DENND3-AS1, KMT5C,
ETFDH, FERMT2, B3GALT9, EMG1, ZNF84, AL359711.2, MIIP, ENSG00000229931, TSR2, AL358473.1, SNORD58A, CATSPERG, MCMBP, PHF2, PF4V1, ATP6V1H, WDR5, ENSG00000263020, XPOT, ATG10, ATAD2, PMEL, EHMT1, BARHL2, BUD31,
ZCCHC24, CLGN, TCF25, ETV3, CD302, AC020558.1, ENSG00000227540, Z97653.1, SINHCAF, TSC22D1, SUPT3H, ENSG00000223804, PRPF3, ASB6, FRG1CP, SALL2, ARHGAP32, VAV3, THOC1, ENSG00000205794, DYNC1H1, ILKAP, ESCO1, EMC1, SF3A2,
CDC23, SALL1, MAP3K15, LINC01348, RNF43, ACTR2, HTT-AS, AFF2, SAMSN1, RN7SL521P, PINK1, RAB5C, AC018730.1, LINC02798, RGS1, MIR223HG, AC078802.1, PAK4, STT3A, ENSG00000272556, MT-ND4L, CCDC142, DNPEP-AS1, ERCC6, NLN,
ENSG00000255864, ACSL1, PRKCSH, NOS2P4, ENSG00000262001, AC079336.1, ENSG00000259353, SLC47A2, SMIM29, SEC23B, ZSCAN32, SUSD4, ZNF410, TRGJP, PI4KB, ENSG00000204055, EEF1E1, RASA1, LRRC75B, ENSG00000203709, GLTC1, TUBA1A, GPAM, SFXN1, BTG1,
ENSG00000227036, TPI1, ENSG00000235944, RN7SK, SCYL1, CERCAM, MANEA-DT, PWWP2B, PSMA6, RPS8, AC080188.1, MLLT3, SCLY, CEP290, ZDHHC17, NRSN2, KCND2, ARHGAP30, HNF4G, COLGALT1, EGR2, LOC100132834, TCFL5, ENSG00000218586, AC113194.1,
RPS19BP1, HK2, DNAJC19, ENSG00000231799, ARF4, ENSG00000279253, XPC, TGFBR1, PFKFB3, LAMA3, AC012313.7, TBC1D13, AC092067.1, MED30, U2AF2, NOP53, AC116351.2, CSTB, BCL10, KLF2, FAM171B, KHDC1-AS1, BCL2L2, RPRD1B, TSPAN10,
GNA15-DT, STARD4, TRERF1, UBB, RDH14, VAMP1, PPP3CA-DT, ANKRD24, DCLRE1A, CDK10, MST1, C5orf34, ALKBH5, CDK19, WNT1, ZNF549, TAF13, HBP1, ENSG00000219532, ENSG00000283269, NQO1-DT, AC135050.3, INSM1, ENSG00000267475, HMGB2,
NDUFA13, TAL1, CLTA, CREB3L3, HMCN1, ENSG00000223653, MAU2, LINC02032, MBOAT7, ENSG00000115239, MTMR10, CENPE, SNORD12B, SPANXB1, PSMB9, KLK2, CHD2, ENSG00000212541, IL32, ENSG00000249572, NOSIP, ENSG00000118976, ACTR3C, ASPM, AL161729.1,
KATNBL1, S100PBP, CKAP2-DT, ZNF529, DNAJC27, PPP6C, ZNF655, ASB1, TMOD2, CLIP1, PHF7, CEP83-DT, AC023389.1, EEF1AKMT1, DUSP5, ENSG00000236519, RAPGEF5, ENSG00000279393, MMP16, ZNF236, TBC1D2B, KBTBD2, CDK1, FAM162A, UNC119B,
ENSG00000182621, GDE1, IP6K1, MIR5091, ENSG00000256248, STING1, GHET1, ENSG00000225205, NUF2, SRPRB, LIMS2, TNFSF13B, SZRD1, GRHPR, LZTFL1, DDN-AS1, LOC101927572, DUSP1, STK26, NRAV, ELOVL1, ST20-MTHFS, LRRC25, CTNS, PGRMC2,
TMEM170A, ZNF518B, ZNF606-AS1, C10orf88, CAPN10-DT, WDR81, ACP6, EMC8, MTREX, ACOT12, PFN2, ZNF41, PHF21B, MHENCR, MIR3188, ENSG00000232600, SYTL1, PPM1E, HERPUD1, PPIE, DPYSL3, PKNOX2-DT, TXN2, CREB3, SH2D4A,
ANKRD34C-AS1, CATSPERZ, ENSG00000232508, ICA1L, ENSG00000279504, LRIG2-DT, ZNF503-AS2, RPS2, ENSG00000233723, EPB41L4A-DT, STX1A, ENSG00000260475, TP53I11, DERL1, EIF4E3, PSME3, VTRNA2-1, GTF3A, RNF103, PAX8-AS1, SDAD1, ENSG00000224856, RAN, PITPNA-AS1, SPNS2,
ECE1, AL031665.2, PAG1, SLC16A10, TIMM9, LINC02901, AC010336.1, CES2, DMRT3, FASTK, EFR3B, CXCR4, ENSG00000228703, AL691432.2, SOCS5, NME7, ARHGAP11B-DT, HEBP2, ENSG00000255121, RPUSD3, ENSG00000273433, ACTR1B, CPNE8, IKZF4, ENSG00000270562,
GPATCH1, AC117498.1, MAN1C1, CCDC137, ZYG11B, RUNDC3B, TEP1, CASP7, SIDT1, EFNB1, ENSG00000258677, MT-RNR1, OTUD5, AC120498.9, ZNF285, SLC25A29, RBM10, TNFRSF10A, DHPS, C16orf54, ENSG00000273485, PPARA, RUBCNL, MYCBPAP, FIS1,
OCRL, IL17REL, PHLDB2, ZHX3, RPL3, ZNF254, ASAP1, WAPL, MIR659, PSMB8, ETV4, BRAP, ENSG00000280778, CELSR2, N4BP1, AC009086.2, CDK11B, ENSG00000272162, CPVL, UBE2M, ENSG00000229862, GPC1, VPS72, PISD, FOXF2,
H2BC3, DHRS4-AS1, HOXD13, JHY, CTNNA2, ENSG00000279329, TTC23, PLPP5, ARLN, CIRBP, ENSG00000206417, ENSG00000283590, AL449423.1, AP1S3, ENSG00000253653, IKBIP, RNF181, NOXO1, E2F4, ZNF518A, IL15RA, CELF2, CYLD, TBX2, C17orf113,
DNASE1L2, PDE6D, PDLIM5, RPL21P122, ZBED1, RASL10B, GFRA1, FBXO31, GPS2, SCN8A, AL158817.1, PXK, ZNF711, AMER3, DLAT, MET, CHRNB2, ZNF576, AL121845.4, IPO8, ST8SIA5-DT, MBTD1, LSM5, LMO4, FNIP1,
RAC2, CCDC59, ENSG00000267433, IPPK, ERCC3, ENSG00000244513, PURB, PRORP, TFAP4, RAB2A, RHBDD2, CCN3, PLAGL1, DOP1A, ATP6AP2, GOLGA8B, FBXL8, RUSC2, EPRS1, TMEM170B, AKAP7, GATAD2B, ENO1, NR2F1, CAD,
SGCE, CFAP210, ARRDC4, PSEN2, SIGMAR1, RNF187, MSL1, SEMA6A, ENSG00000249372, WIZ, DMWD, FDX2, ITFG2, HELLS, CTR9, AC093904.1, FKBP3, GLRB, XBP1, ENSG00000111780, IRF7, TRMT6, ATP2A2, CDK16, ZNF628,
LINC00908, ENSG00000259285, SRC, SRSF9, CPNE7, RAP2C-AS1, ENSG00000269476, EEF1G, EIF5A2, NOVA1-DT, DHX15, PROCA1, SLC7A5, DNAI4, NFS1, KDM3A, INPP1, VTRNA1-3, NEU4, AC114271.1, RNU2-63P, HERPUD2, ENSG00000231513, AC005332.4, KPNA2,
ENSG00000259943, UBOX5, DLST, ADD3-AS1, SH3PXD2B, ZNF341, RPGR, SPATA1, SIL1, RPS6, HADHB, LACTB2-AS1, ERVMER34-1, FAM174C, RIMOC1, TMEM41A, ENSG00000267395, DTWD1, CCNG1, AP001062.2, LOXL3, TENT4A, AGGF1, ENSG00000254286, GUSBP1,
PCGF3, ATP5F1E, CARD6, PIGO-AS1, CZIB, AC083880.1, UBE3A, PRMT9, ENSG00000260778, CPSF7, PKIG, ENSG00000253320, NUCKS1, TMEM8B, SNRPA1, WEE2-AS1, HTR5A, MIR4733HG, RABL6, RIPOR1, EML1, RNF227, TSPOAP1, SLC2A6, UBE2K,
ENSG00000236932, NOS1AP, IL19, WNT2, C21orf58, CHCHD7, ENSG00000273179, ZKSCAN1, E2F5, ANKS6, IL4R, SH3BP5L, IL2RB, RNA5SP174, MT1G, CPNE4, HIPK3, DESI1, EVC, MAP7-AS1, Z94721.1, PRSS8, ENSG00000254692, ACOT2, RBM28,
NDUFV3, ENSG00000231584, SAV1, PSD3, OSER1, UBE2V2, MIR3181, POMT2, AC017104.3, ZNF561, LRP8, MOCS3, AC011939.2, BCL2, AC022509.3, UGCG, WIPI2, UCHL3, TMEM116, RAB40C, ANXA4, ALPK2, PSMB7, CABIN1, GALK2,
TADA1, EIF4ENIF1, OXR1, RPTOR, DUSP10, TRIOBP, C5AR1, MCOLN3, XIST, MILR1, MTRF1L, ELOVL4, RPUSD2, LOC105370969, SMPD4BP, GGPS1, NHSL3, NQO1, CD63, NFATC1, ENSG00000279583, USE1, ATF3, ARL2BP, LINC02722,
NREP, SPTBN1, LAMC1, POLH, LOC105377205, NLGN1, XIAP, INHBA, MIR15B, CILK1, C5orf15, WDR59, SPAG7, ZNF318, DHRS12, RPS10P1, LOC100996437, NDUFB3, CABLES2, ERH, PSME4, UNKL-AS1, RAC3, TRAJ59, TAF4B,
MRPS25, ENSG00000253549, AKAP10, BYSL, AXDND1, LTA, ENSG00000258957, P4HB, PES1, TBKBP1, ROR1-AS1, ZC3H7B, ENSG00000236751, CCDC25, ZNF333, ITPRIPL2, TMEM132D, SNX18, MDGA2, ENSG00000251450, ENSG00000259827, ATF6, PABPN1, ENSG00000184220, GNS,
ELMOD1, PKD2, HOXA9, MIR16-2, ENSG00000280177, ZNF345, DGCR8, SLC1A4, UGDH, ENSG00000271150, SIN3A, SUGP2, ZNF611, CEPT1, ENSG00000272146, SUMO2, ZBTB21, ZNF630, GRK5, B4GALT3, GPR171, ARF3, PRKG1-AS1, DRC3, TSEN54

Factor: MLLT1 (MLLT1 super elongation complex subunit)
